Organism: Caenorhabditis elegans
Source: WormBase phenotype annotations

Genes whose perturbation gives this phenotype (3):
- C27D9.1 (F-box domain-containing protein): (RNAi) WBPaper00053410
- emb-25: (allele) WB:WBVar00145378
- lon-1 (Protein lon-1;SCP domain-containing protein): (allele) WBPaper00053410

Phenotype: egg long
The fertilized oocytes have a greater than standard length measured end to end compared to control.
Identifier: WBPhenotype:0000370
Parent terms: is a egg shape variable
